microRNA set: chromatin insulator sequence binding (GO:0043035)
Species: Mus musculus
Database: miEAA, GO Annotations indirect mature

microRNAs (4):
- mmu-miR-546
- mmu-miR-709
- mmu-miR-34b-5p
- mmu-miR-340-5p
